Organism: Homo sapiens
Source: HGNC gene groups

Members (4):
TMTC3, TMTC4, TMTC2, TMTC1

Gene group: Transmembrane O-mannosyltransferase targeting cadherins (TMTC)
References: PMID:28973932.
Identifier: HGNC group 1918
